cell fate transformation to endoderm
Caenorhabditis elegans, WormBase phenotype annotations

Animals develop endodermal cells/tissue from precursor cells that do not normally produce endodermal cells/tissue.

Identifier: WBPhenotype:0002185
Parent terms: is a cell fate transformation

Genes whose perturbation gives this phenotype (2):
- gsk-3 (Glycogen synthase kinase-3): (RNAi) WBPaper00003645
- pop-1 (Protein pop-1): (allele) WBPaper00002871
